mRNA export from nucleus in response to heat stress (GO:0031990)
Saccharomyces cerevisiae, YeastEnrichr library GO Biological Process 2018

Set type: genes annotated to a Gene Ontology biological process

Genes (10):
NUP188, NUP133, ASM4, NUP100, RPB4, NUP42, NUP84, NUP2, NUP120, NUP60
